SNU283
Homo sapiens, Harmonizome dataset CCLE Cell Line Gene Expression Profiles

cell line derived from large_intestine (Cancer Cell Line Encyclopedia)

Set type: cell line
Association: gene-cell line associations by differential expression of gene across cell lines
Measurement: gene expression by microarray

High expression (388):
GGT6, SLC13A2, CDHR1, ERICH6, MUC3A, ZMYND15, MUC12, CHP2, LMX1B, OR2J3, CHDH, GPR15LG, CES2, ALDH1B1, TYRO3P, MYO1A, PDSS1, CYP2W1, ALDOB, OLFM4, UQCRC2, MINK1, OTC, SLC22A8, DNPEP,
KLK1, VIL1, NDUFA10, PLA2G2A, CLUH, KCNQ1, NXPE1, MOGAT2, PTPRO, KHK, PITPNA, CLDN3, KIF1C, FLJ32154, CFTR, TRPM5, CLCN2, CXCL16, ABO, PIGR, FIBCD1, SLC5A1, FUT2, LRRC19, PFKFB2,
LOC100507560, RSPH1, NOX1, CLN3, LGALS4, CEACAM5, DCST2, FCGBP, ANKFY1, SLC26A3, NXPE4, STRN, ATP10B, PCK1, TMEM171, DAB2IP, KRT82, SPMIP10, PPP1R1B, CHST5, GALNT8, LRPPRC, LAD1, KLK4, LINC00477,
LOC113230, DPEP1, ESRRB, HDHD3, HNF4A, HAAO, HSD11B2, EPHA10, BTNL8, ATOH1, HOXB13, FAM3D, MISP, SEMG1, ACTL7A, ATP2C2, PRSS8, ERN2, CD46, SLC25A3, ACSL5, LINC01558, PFKFB1, CAPN9, DEFA6,
YAE1, PPARGC1B, GSDMB, GPA33, RASL11A, CDX2, GLB1L2, CDC25B, CYP2J2, CDHR5, MPV17L, CDX1, PRAP1, RAB11FIP1, MEFV, WFIKKN1, MUC2, OR2H1, SOWAHA, TMEM63A, SLC52A3, LOC100506446, KLK15, KIF9, ZBTB7C-AS2,
MAPK3, TLCD3A, MUC13, WFDC8, GPD1, PTRH1, ETS2, ERICH4, SI, DEFA5, CASC2, ZZEF1, MOGAT3, PRAC1, CRLS1, RAB15, TAAR5, TM4SF5, FUT6, SUCLG1, VDR, E2F4, IP6K2, GUCY2C, DMBT1,
MEP1A, ANO9, PIP5K1B, MLEC, EPHB2, SLC34A3, PPP1R14D, POF1B, PM20D1, ABR, EIF4EBP2, HMGCS2, LPCAT3, TLDC2, ARRB2, NAT2, ZNF511, MAGEC3, NIPAL2, SACK1E, FAAH, IL22RA1, VWA3B, RBBP8NL, IQCF3,
ST6GALNAC1, IHH, SEC23B, RALGAPA2, SAXO5, MIPEP, PER3P1, SLC39A5, HUNK, ADAP1, NPIPB15, ANKS4B, CALML4, CCDC51, SPIRE2, FUT3, CLDN15, NEU4, AA06, MAOA, CNOT1, DUSP16, LINC00028, TRAV27, ACADS,
TMEM106C, ANKRD40CL, PCBP2, EFNA3, PPIP5K1, TMT1B, TPM3, MYH6, MUC17, NDUFA9, CCL24, LCN8, SUOX, TRABD2A, PCSK7, FBP2, SLC26A6, LOC51145, VSNL1, HRCT1, SPINK4, KIF16B, ACOD1, PLAGL2, NEO1,
NR1I2, C2orf72, PMFBP1, SMTNL2, CBLN1, EN2, AGMAT, LOC100507654, NOXO1, LINC00317, ASCL2, PRXL2B, TMPRSS2, CASR, LOC100506207, AIFM2, WFDC13, XPNPEP1, LRRC3, CLDN19, TPPP, SPATA8, NRARP, RAB11FIP3, LOC100505716,
IDH3B, PHETA1, CRX, LINC00112, SPATA2, AKAP1, KLHL1, MYO15B, FZD5, CDH17, REG4, GOT2, CAPN5, DRC5, TST, SLC27A4, MCRIP2, ZDHHC9, RAB11FIP4, SLC68A1, PMM2, ENTPD6, KRTAP9-4, CNDP1, ADAM20,
GUCA2A, C9orf152, LOC100505635, MMP21, ADCY3, TMEM176A, SLC37A1, SH3YL1, PLEKHA6, PHGR1, AGR3, ENGASE, GLCE, LINC00543, ABCC6, KIF12, ABHD11, FAM131B, MLXIPL, CPA1, ATP6V1C2, CLEC1B, KIF3B, WDR87, DEGS2,
LDHD, CMTM4, BICDL2, EPHB4, SMC1B, IFT54, DECR2, WDR88, ADCK5, NEUROD6, LINC00299, SCP2D1, RACGAP1, BCL2L14, ANXA13, ANKS6, TMEM176B, CLRN1, LOC389332, ZFP3, SNORC, MTCH2, AMELY, IQGAP3, CLRN3,
MYO7B, GPR35, MDS2, IL17RB, EPB41L4B, SPMIP6, BDH1, FOXA3, LOC100271832, SPACA7, CNBD2, MYO1D, TMEM255B, ASIC5, RNF167, EDN3, OR12D3, CD101, DRD2, BTNL9, PLXNB1, MGC15705, ANKRD60, CASP5, LRRC31,
CA1, HTR5A, AAGAB, EMP2, LRRC55, STK38L, LOC100507156, BLOC1S1, LOC100505718, CSN1S2AP, KIF2B, WWP2, LRP4, UQCRC1, PCDHGB6, TFF3, SLC6A7, ASL, SIAE, ANKRD53, USH1C, DHRS11, LOC100505658, NMNAT3, FABP1,
NBEAL2, LY6G6D, CAPN15, TSPAN8, PTPRU, FCAMR, DUSP18, RIPK3, CAMSAP3, DIO3OS, FASTKD5, ECHS1, CNNM4

Low expression (158):
NCOR1, MAP2K3, TMEM11, ENDOU, MAN2A1, DHRS7B, PJA2, TRMT112, IGLL1, DNAJB4, ANKRD2, ZNF225, CARD8, SNAPC1, SEC24B, CRYZ, AKAP10, HDDC2, PCNX4, PIGL, KPTN, ALDH8A1, CBX6, USP22, FBXL2,
ZNF8, DCTN6, TYW3, ZNF18, NEK1, ALG10B, ROCK1, SAP30BP, SLC25A46, FKBP2, RASL11B, LIN28A, MIB1, DPF2, RGS19, SRP19, A1BG-AS1, IKBIP, SPECC1L, MORF4L1, DHX36, BNIP3L, GID4, ZSCAN26, TMEM52B,
FXR1, DZIP3, KRT2, MAP2K4, FUOM, MYOM1, VPS35L, TRPT1, GRAMD1A, DENND5A, HEXA, TMEM263, HELQ, UBB, RAC3, GHR, HMGN3, CWC27, SMCHD1, LOC100506358, FAM167A, GNAI2, APRG1, TMA16, BAG2,
RIMS4, PAGE1, DMRTB1, PSMA4, APPBP2, ZNF805, LOC100506274, SCYL1, CLIC4, ZNRD2, ICE1, TMEM204, CFAP95, CLEC4G, USO1, USP44, SOST, CGRRF1, MNAT1, ANKRD40, IFT80, CRIPT, CPLANE1, UROD, ADA,
FAAP24, OSBPL9, CHST12, MTNAP1, PRMT9, BTF3L4, SOAT1, ZNF226, SUPT3H, STX8, PELO, SEC11A, FER, HYCC1, GIN1, OXTR, TXNDC15, RORB, THSD7B, PGBD1, AQP7, BBS10, COPS4, CRTAM, TBC1D2B,
H4C6, LEPROTL1, RAB8B, KRABD2, ZBED8, ZNF227, RCBTB2, LINC01550, ZNF674, GABRA3, RAPGEF6, MOB1B, LINC01549, HINT1, CCDC63, TPST1, ZMYM4, ESCO1, SGTB, TENM4, ATOH8, NFU1, NCDN, LOC100506844, NR3C1,
OGFRL1, TUT4, FAM219B, UQCC2, DBN1, COMMD2, ASAP1, IDS
